Organism: Xenopus tropicalis
Source: Gene Ontology annotations
Aspect: biological process
Evidence codes: IBA biological aspect of ancestor; IEA electronic annotation

Genes annotated directly (4):
- cmtr1 (cap methyltransferase 1): acts upstream of or within, IEA
- mettl14 (methyltransferase 14, N6-adenosine-methyltransferase non-catalytic subunit): involved in, IBA
- mettl3 (methyltransferase 3, N6-adenosine-methyltransferase complex catalytic subunit): involved in, IBA
- wtap (WT1 associated protein): acts upstream of or within, IEA

Further genes annotated to more specific terms (6):
trub1, pusl1, dkc1, trub2, LOC100490752, pus3

GO term: mRNA modification
The covalent alteration of one or more nucleotides within an mRNA molecule to produce an mRNA molecule with a sequence that differs from that coded genetically.
Identifier: GO:0016556
Parent terms: is a RNA modification; is a mRNA metabolic process
Child terms with annotated genes: mRNA pseudouridine synthesis (6)
